Gene list: Intraocular Pressure
Species: Homo sapiens
Database: Enrichr library PhenGenI Association 2021
Set type: genes mapped to variants associated with a trait
Resource: https://www.ncbi.nlm.nih.gov/gap/phegeni

Genes (30):
RBFOX1, SLC44A1, MUC22, ICA1, GAS7, PTPRJ, LOC100147773, RPS15P8, HCG22, ARHGEF12, FOXP1, GLCCI1, TLCD5, MTND2P7, SLC30A8, RAPSN, ABO, ADAMTS8, RNA5SP340, GRIK4, ABCA1, CAV2, MVB12B, MIR8063, FNDC3B,
TMCO1, PKHD1, CAV1, ST3GAL1, PDE7B
